Organism: Mus musculus
Source: MSigDB 2026.2.Mm, Mammalian Phenotype Ontology

Members (21):
Ada, Birc5, Borcs6, Cdca8, Cdk5rap2, Cenpc1, Cep135, Chchd10, Dguok, Ercc1, Ercc4, Espl1, Ewsr1, Fan1, Grn, Krt17, Lats2, Lmna, Mcm4, Pik3r2, Rab10

Set: MP_ABNORMAL_CELL_NUCLEUS_SIZE
any anomaly in the size of the membrane-bounded organelle of eukaryotic cells in which chromosomes are housed and replicated
Exact source: MP:0014693
